# GO0032725 positive regulation of granulocyte macrophage colony stimulating factor production

Organism: Mus musculus
Source: miEAA, miRWalk GO mature

microRNAs (1):
- mmu-miR-122-5p
